histone H3K9 deacetylase activity (GO:0032129)
Homo sapiens, miEAA, GO Annotations indirect mature

microRNAs (3):
- hsa-miR-342-3p
- hsa-miR-8485
- hsa-miR-29a-5p
